Gene list: PMC4739772-elife-09594-supp11.xlsx-Gene Names Only up-down-Unnamed 6
Species: Homo sapiens
Database: Enrichr library Rummagene signatures
Study: PMC4739772
Set type: gene sets mined from supplementary tables of open-access papers
Resource: https://rummagene.com/

Labelled up (20):
- BTN2A2 (butyrophilin subfamily 2 member A2)
- BTN2A3P (butyrophilin subfamily 2 member A3, pseudogene)
- TRIM62 (tripartite motif containing 62)
- DPYS (dihydropyrimidinase)
- MT-ND2 (mitochondrially encoded NADH dehydrogenase 2)
- S100A4 (S100 calcium binding protein A4)
- MT-CO3 (mitochondrially encoded cytochrome c oxidase III)
- MT-ATP6 (mitochondrially encoded ATP synthase 6)
- SKAP1 (src kinase associated phosphoprotein 1)
- GKN1 (gastrokine 1)
- GIN1 (gypsy retrotransposon integrase 1)
- MT-ND1 (mitochondrially encoded NADH dehydrogenase 1)
- RTL1 (retrotransposon Gag like 1)
- MT-ND5 (mitochondrially encoded NADH dehydrogenase 5)
- MT-CYB (mitochondrially encoded cytochrome b)
- TRIM69 (tripartite motif containing 69)
- MT-CO1 (mitochondrially encoded cytochrome c oxidase I)
- BTN2A1 (butyrophilin subfamily 2 member A1)
- GABRA3 (gamma-aminobutyric acid type A receptor subunit alpha3)
- CD247 (CD247 molecule)
